# positive regulation of phagosome maturation (GO:1905164)

Organism: Homo sapiens
Source: miEAA, GO Annotations indirect mature

microRNAs (8):
hsa-miR-128-3p, hsa-miR-192-3p, hsa-miR-2467-3p, hsa-miR-3125, hsa-miR-3916, hsa-miR-6847-5p, hsa-miR-6859-5p, hsa-miR-922
